# NONHSAG007475

Organism: Homo sapiens
Source: miEAA, NPInter mature

microRNAs (7):
hsa-miR-146a-3p, hsa-miR-146b-5p, hsa-miR-151a-3p, hsa-miR-218-1-3p, hsa-miR-370-3p, hsa-miR-455-3p, hsa-miR-7153-5p
